Gene list: MP:0004151 decreased circulating iron level
Species: Mus musculus
Database: Enrichr library MGI Mammalian Phenotype 2017
Set type: genes associated with a phenotype

Genes (28):
Mfsd2b, Fto, Parvb, Gast, Jak2, Pfn1, Atp4a, Cp, Ipo11, Ltbp1, Pitx3, Tfrc, Tmprss6, Slc25a4, Evl, Rhot2, Il10, Hnf4a, Mapkapk2, Cenpo, EDDM3A, Myo10, Fbxo7, Kcne2, Ddhd1,
Slc40a1, Prkab1, Umod
